cellular response to misfolded protein
Bos taurus, Gene Ontology annotations

Any process that results in a change in state or activity of a cell (in terms of movement, secretion, enzyme production, gene expression, etc.) as a result of a misfolded protein stimulus.

Identifier: GO:0071218
Parent terms: is a cellular response to topologically incorrect protein; is a response to misfolded protein
Child terms with annotated genes: cytoplasm protein quality control by the ubiquitin-proteasome system (2); nuclear protein quality control by the ubiquitin-proteasome system (3)
Aspect: biological process
Evidence codes: IBA biological aspect of ancestor; IEA electronic annotation; ISS sequence or structural similarity

Genes annotated directly (5):
- DNAJB12 (DnaJ heat shock protein family (Hsp40) member B12): involved in, ISS; IBA
- DNAJB14 (DnaJ heat shock protein family (Hsp40) member B14): involved in, IBA
- DNAJC18 (DnaJ heat shock protein family (Hsp40) member C18): involved in, IBA
- STUB1 (STIP1 homology and U-box containing protein 1): involved in, IBA
- UBE2W (ubiquitin conjugating enzyme E2 W): involved in, ISS

Genes annotated directly: involved in, IEA (4):
- ATXN3 (ataxin 3)
- DERL1 (derlin 1)
- UFD1 (ubiquitin recognition factor in ER associated degradation 1)
- VCP (valosin containing protein)

Further genes annotated to more specific terms (5):
- AKIRIN2 (akirin 2)
- CUL3 (cullin 3)
- KLHL15 (kelch like family member 15)
- RNF126 (ring finger protein 126)
- UBR4 (ubiquitin protein ligase E3 component n-recognin 4)
